microRNA set: SMC5
Species: Homo sapiens
Database: miEAA, miRTarBase mature

microRNAs (16):
hsa-miR-455-3p, hsa-miR-377-3p, hsa-miR-28-3p, hsa-miR-658, hsa-miR-6086, hsa-miR-576-5p, hsa-miR-6516-5p, hsa-miR-216b-3p, hsa-miR-4653-3p, hsa-miR-4263, hsa-miR-1247-3p, hsa-miR-25-5p, hsa-miR-570-3p, hsa-miR-377-5p, hsa-miR-7844-5p, hsa-miR-708-3p
